Transcription factor: ZNF543 (zinc finger protein 543)
Species: Homo sapiens
Database: ChEA3 tissue library, adipose
Content: genes co-expressed with the factor in samples of this tissue

Co-expressed genes (300):
ZNF124, NMNAT1, DNAH14, MOCS3, ZNF283, ZNF544, DNAI4, TET1, SFXN5, KPNA6, ZBTB3, ZNF586, ZNF772, ZNF805, ZNF773, ZSCAN5A, TOR1AIP2, MCPH1, ZNF81, MTAP, MTERF1, SLC25A51, MDM2, KLHL11, PDE12,
ERCC6L2, IRGQ, PCDHGA8, DLEU1, RANBP17, METTL15, DFFA, GPATCH2L, CEP76, KIAA0586, MTPAP, SLC60A2, ZNF808, CYP20A1, RP11-177B4.1, MFAP3, RRP8, UBE3D, ZNF587B, MRPS30, APELA, LONP2, SRGAP3, ZNF555, ZNF490,
SENP8, PCDHGB8P, GALK2, ZNF714, EFCAB12, OTULIN, AC156455.2, XPNPEP3, FHAD1, DPY19L2P2, ZNF484, ZRANB3, ADGRV1, TANGO6, DNAJC16, BEST1, MTFMT, DNM1P51, ZNF649, DNM1P47, ZNF573, ZKSCAN5, ZNF790, DHX8, VTI1A,
ZNF549, TTC21B, SYDE2, ZNF774, HSPA4L, AP5S1, INVS, TMPPE, MTO1, BIRC6, PALB2, EML6, NBAS, ZNF468, RPL7L1, RLIM, KIAA1958, DUSP19, POFUT3, CENPL, PRELID2, ZNF225, ZNF394, ZNF280C, HEATR3,
ZNF417, MTRNR2L8, ZNF79, ZKSCAN7, ZNF669, RP11-308D16.2, GUSBP2, CPLANE1, ZBED6, ZNF674, RP11-849H4.2, ZNF286A, LCORL, RP11-333E13.4, OPRD1, NUP155, UTP20, AMOTL1, C12orf60, B3GALNT2, HMBOX1, LINC00680, SRD5A1, LMTK2, ZNF623,
SLC28A2, APLF, MPHOSPH9, BCAS4, ARSG, CEP350, NAV3, ZNF675, MRPS17P1, AC007040.11, ANAPC1, ELOA, ZNF765, HSD17B2, ZNF583, H2BC4, MTRNR2L1, PPM1D, MTRNR2L12, FBXO22, XYLB, RP5-1063M23.3, IQANK1, ZNF724, CCNT1,
PMM2, HECTD1, TGS1, ZNF605, ZNF614, ZNF17, AL109923.1, TCF20, ZNF134, KDM5A, TIMM23B, PPEF2, GXYLT2, FRRS1L, TASOR2, URB1, FGGY, GOLGA2P11, TBCCD1, ZNF19, CDK12, RNF168, PUS7L, ZNF35, ANKRD19P,
SMIM8, ZNF782, PRDM5, AMER1, HACD3, USP6NL, ZNF442, ZNF141, NF2, ASCC3, POLR1E, NOL10, FAM227A, TMEM78, CCDC148, GATC, NBPF2P, NBEAL1, ZNF701, ZNF460, ZNF567, TPTE2P2, ARFGEF2, SLC25A52, NDUFS1,
NRSN1, RP11-586D19.1, FAM216A, GAPVD1, ZNF485, ZMYM4, USP3, LRRC37A15P, DENND2C, FERRY3, ZNF699, LIMS3, DCTN5, DIP2B, MED9, CSNK1G1, NOX5, STON1-GTF2A1L, TRUB2, S1PR2, TOGARAM1, ZNF708, TSEN2, WRN, ZNF737,
FRRS1, ZNF8, ALMS1, AL513412.1, VPS13B, CNKSR3, ZNF626, TRHDE, SBF2, MLIP, PLCG2, TMEM33, GNB5, EAF1, FRG1HP, KIAA2012, RP11-176H8.1, PLA2G10, FER1L5, SPRYD4, CPT2, GNE, DMXL1, SRFBP1, ZCCHC7,
RIMBP3C, AP3B2, ZNF785, NSUN3, AGO2, ZNF407, MDN1, ZRANB1, AC096949.1, UBE4A, AC016712.1, HAUS2, ABCA1, GUSBP9, UQCRHL, HLCS, ZNF665, ZNF611, ALG11, EYA3, MCM9, MTRNR2L6, GABRG3, SCG3, ZFR2,
TMX2P1, TTC5, PRKCE, DFFB, REST, COA7, SATB2, SDE2, PARD3, CLPB, ERCC8, RP11-9J18.1, USP32, TSPAN10, TBC1D32, RP5-1021I20.4, SPG11, ZNF264, ZNF233, MIB1, MED6, MTOR, MCF2L2, RP11-570L14.1, ZNF236
